# polycystic liver disease 3

Organism: Xenopus laevis
Source: Alliance of Genome Resources disease annotations
Evidence codes: IEA electronic annotation

A liver disease characterized by the development of multiple liver cysts that usually becomes apparent in adulthood that has material basis in heterozygous mutation in the ALG8 gene on chromosome 11q14.

Associated genes (1):
- alg8.S (ALG8, alpha-1,3-glucosyltransferase S homeolog): implicated via orthology, IEA based on ALG8 (Hsa)

Identifier: DOID:0060976
Synonyms: PCLD3; polycystic liver disease 3 with or without kidney cysts
Parent terms: is a polycystic liver disease
